Curated Gene Ontology annotations of one organism
Evidence codes: ISS sequence or structural similarity

copper ion binding (molecular function, GO:0005507)
- IL1A (Interleukin-1 alpha): enables, ISS

integrin binding (molecular function, GO:0005178)
- IL1B (Interleukin-1 beta): enables, ISS

T-helper 17 cell lineage commitment (biological process, GO:0072540)
- IL6 (Interleukin-6): involved in, ISS

cellular response to heat (biological process, GO:0034605)
- IL1A: involved in, ISS

glucose homeostasis (biological process, GO:0042593)
- IL6: involved in, ISS

hepatocyte proliferation (biological process, GO:0072574)
- IL6: involved in, ISS

interleukin-10-mediated signaling pathway (biological process, GO:0140105)
- IL10 (Interleukin-10): involved in, ISS

interleukin-6-mediated signaling pathway (biological process, GO:0070102)
- IL6: involved in, ISS

liver regeneration (biological process, GO:0097421)
- IL6: involved in, ISS

necroptotic signaling pathway (biological process, GO:0097527)
- TNF (Tumor necrosis factor): involved in, ISS

negative regulation of B cell proliferation (biological process, GO:0030889)
- IL10: involved in, ISS

negative regulation of cytokine production involved in immune response (biological process, GO:0002719)
- IL10: involved in, ISS

negative regulation of inflammatory response (biological process, GO:0050728)
- IL10: involved in, ISS

negative regulation of interleukin-6 production (biological process, GO:0032715)
- IL10: involved in, ISS

negative regulation of membrane protein ectodomain proteolysis (biological process, GO:0051045)
- IL10: involved in, ISS

positive regulation of B cell apoptotic process (biological process, GO:0002904)
- IL10: involved in, ISS

positive regulation of T-helper 1 cell cytokine production (biological process, GO:2000556)
- IL1B: involved in, ISS

positive regulation of apoptotic process (biological process, GO:0043065)
- TNF: involved in, ISS

positive regulation of autophagy (biological process, GO:0010508)
- IFNG (Interferon gamma): involved in, ISS

positive regulation of cytokine production (biological process, GO:0001819)
- IL10: involved in, ISS

positive regulation of macroautophagy (biological process, GO:0016239)
- IL4 (Interleukin-4): involved in, ISS

positive regulation of receptor signaling pathway via STAT (biological process, GO:1904894)
- IL6: involved in, ISS

positive regulation of transcription by RNA polymerase II (biological process, GO:0045944)
- IL10: involved in, ISS

positive regulation of type II interferon production (biological process, GO:0032729)
- IL1B: involved in, ISS

regulation of glucagon secretion (biological process, GO:0070092)
- IL6: involved in, ISS

regulation of insulin secretion (biological process, GO:0050796)
- IL6: involved in, ISS

response to activity (biological process, GO:0014823)
- IL6: involved in, ISS

response to copper ion (biological process, GO:0046688)
- IL1A: involved in, ISS

response to glucocorticoid (biological process, GO:0051384)
- IL10: involved in, ISS

response to molecule of bacterial origin (biological process, GO:0002237)
- IL10: involved in, ISS

vascular endothelial growth factor production (biological process, GO:0010573)
- IL1B: involved in, ISS
- IL6: involved in, ISS
- TNF: involved in, ISS

cytoplasm (cellular component, GO:0005737)
- IL1A: located in, ISS

cytosol (cellular component, GO:0005829)
- IL1A: located in, ISS

extracellular region (cellular component, GO:0005576)
- IL1B: located in, ISS
- IL1A: located in, ISS
- IL12A (Interleukin-12 subunit alpha): located in, ISS
- IL6: located in, ISS
- IFNG: located in, ISS
- IL10: located in, ISS

lysosome (cellular component, GO:0005764)
- IL1B: located in, ISS

nucleus (cellular component, GO:0005634)
- IL1A: located in, ISS

Organism: Bubalus kerabau
